Relations of Homo sapiens FLACC1 in curated interaction databases, through Pathway Commons

FLACC1 interacts with AHNAK2 (BioGRID) [PMID 33961781]; ATP6V1H (IntAct/BioGRID) [PMID 32296183]; BLK (IntAct/BioGRID) [PMID 32296183]; CLTA (IntAct/BioGRID) [PMID 30021884]; CRK (IntAct/BioGRID) [PMID 26871637]; DISC1 (IntAct/BioGRID) [PMID 32296183]; DVL3 (IntAct/BioGRID) [PMID 32296183]; FAM90A1 (IntAct/BioGRID) [PMID 32296183]; FTO (BioGRID) [PMID 33961781]; FYN (BioGRID) [PMID 33961781]; HARS2 (BioGRID) [PMID 33961781]; INO80B (IntAct/BioGRID) [PMID 32296183]; LGALS14 (IntAct/BioGRID) [PMID 32296183]; LONRF1 (IntAct/BioGRID) [PMID 32296183]; MTUS2 (IntAct) [PMID 31515488]; PACSIN3 (BioGRID) [PMID 33961781]; PIK3R1 (IntAct) [PMID 17474147]; PRKCA (BioGRID) [PMID 33961781]; PRPF31 (IntAct/BioGRID) [PMID 32296183]; RP2 (BioGRID) [PMID 33961781]; SNX12 (BioGRID) [PMID 33961781]; SNX3 (BioGRID) [PMID 33961781]; SPG21 (IntAct/BioGRID) [PMID 32296183]; SPTAN1 (IntAct/BioGRID) [PMID 30021884]; SRC (IntAct) [PMID 17474147].
FLACC1 interacts with SSX2 (IntAct/BioGRID) [PMID 32296183]; SSX2B (IntAct/BioGRID) [PMID 32296183]; SSX4 (IntAct/BioGRID) [PMID 32296183]; SSX4B (IntAct/BioGRID) [PMID 32296183]; STK16 (IntAct/BioGRID) [PMID 25416956]; SULT2B1 (IntAct/BioGRID/HPRD) [PMID 16189514, 19060904, 21516116, 25416956, 25910212, 32296183]; TCL1A (IntAct/BioGRID) [PMID 25416956]; TEPSIN (IntAct/BioGRID) [PMID 32296183]; TRIM41 (IntAct/BioGRID) [PMID 32296183]; TXNDC5 (BioGRID) [PMID 25416956]; YES1 (IntAct/BioGRID) [PMID 32296183].